GO term: Ire1 complex
Species: Saccharomyces cerevisiae S288C
Database: Gene Ontology annotations
Description: A type-I transmembrane protein complex located in the endoplasmic reticulum (ER) consisting of an IRE1-IRE1 dimer, which forms in response to the accumulation of unfolded protein in the ER. The dimeric complex has endoribonuclease (RNase) activity and evokes the unfolded protein response (UPR) by cleaving an intron of a mRNA coding for the transcription factor HAC1 in yeast or XBP1 in mammals; the complex cleaves a single phosphodiester bond in each of two RNA hairpins (with non-specific base paired stems and loops of consensus sequence CNCNNGN, where N is any base) to remove an intervening intron from the target transcript.
Identifier: GO:1990332
Synonyms: ER-bound kinase/endoribonuclease (RNase), inositol-requiring enzyme-1; Ire1 complex dimer; Ire1 complex homodimer; Ire1 complex homooligomer; IRE1 dimer
Parent terms: is a membrane protein complex; is a endoplasmic reticulum protein-containing complex; is a serine/threonine protein kinase complex; is a endoribonuclease complex; part of endoplasmic reticulum membrane
Aspect: cellular component
Evidence codes: IPI physical interaction

Genes annotated directly (1):
- IRE1 (bifunctional endoribonuclease/protein kinase IRE1): part of, IPI PMID:19079236
